Organism: Homo sapiens
Source: Harmonizome dataset HMDB Metabolites of Enzymes
Set type: metabolite
Association: protein-metabolite associations by manual literature curation
Measurement: association by literature curation

Genes (27):
- HTR1B (5-hydroxytryptamine receptor 1B)
- HEMK1 (HemK methyltransferase 1, mitochondrial release factors N(5)-glutamine)
- INMT (indolethylamine N-methyltransferase)
- IDO1 (indoleamine 2,3-dioxygenase 1)
- HTR2B (5-hydroxytryptamine receptor 2B)
- HTR1D (5-hydroxytryptamine receptor 1D)
- BUD23 (BUD23 rRNA methyltransferase and ribosome maturation factor)
- DDC (dopa decarboxylase)
- HTR5A (5-hydroxytryptamine receptor 5A)
- IDO2 (indoleamine 2,3-dioxygenase 2)
- HTR7 (5-hydroxytryptamine receptor 7)
- AKR1C3 (aldo-keto reductase family 1 member C3)
- HTR1A (5-hydroxytryptamine receptor 1A)
- HTR3B (5-hydroxytryptamine receptor 3B)
- MAOB (monoamine oxidase B)
- HTR4 (5-hydroxytryptamine receptor 4)
- AANAT (aralkylamine N-acetyltransferase)
- PRMT3 (protein arginine methyltransferase 3)
- HTR3A (5-hydroxytryptamine receptor 3A)
- SP1 (Sp1 transcription factor)
- METTL6 (methyltransferase 6, tRNA N3-cytidine)
- HTR1E (5-hydroxytryptamine receptor 1E)
- HTR1F (5-hydroxytryptamine receptor 1F)
- MAOA (monoamine oxidase A)
- HTR2A (5-hydroxytryptamine receptor 2A)
- METTL2B (methyltransferase 2B, tRNA N3-cytidine)
- SLC6A4 (solute carrier family 6 member 4)

Gene set: Serotonin
A primary amino compound that is the 5-hydroxy derivative of tryptamine. (Chemical Entities of Biological Interest Ontology, CHEBI_28790)
Link: http://www.hmdb.ca/metabolites/HMDB00259
